Organism: Caenorhabditis elegans
Source: WormEnrichr library GO Biological Process 2018
Set type: genes annotated to a Gene Ontology biological process

Genes (36):
aak-1, apr-1, cdc-14, cdk-2, ced-3, cki-1, csp-1, cul-1, cyd-1, cye-1, daf-5, dat-1, egl-4, frk-1, gst-1, him-6, hmp-2, impt-1, jnk-1, lin-23, mals-1, ncl-1, pcrg-1, pek-1, plx-1,
plx-2, pop-1, puf-6, rhy-1, sax-1, skr-2, smf-1, snfc-5, unc-22, wdr-23, wrm-1

Gene list: negative regulation of cellular process (GO:0048523)
